Mucopolysaccharidosis type 2, attenuated form ORPHA:217093
Homo sapiens, Enrichr library Orphanet Augmented 2021

Set type: genes associated with a disease
Resource: http://www.orphadata.org/

Genes (101):
SNN, PDE4B, TMEM130, ERMN, CCDC92, SYNE1, SUSD6, PLEKHM3, ABCD2, MAP1LC3B, R3HDM2, PTPRE, PIK3IP1, IPCEF1, TRIM69, CCNI, PTPRN2, TAFA1, NLRP1, KIAA0513, CAMK1D, RASSF2, GDI1, CPNE5, VAMP2,
ZBTB4, MTURN, PJA2, YPEL3, TCEAL6, NCOA1, MYO5A, PRDM2, SARAF, HIVEP2, CALM1, ST3GAL5, MT3, MFSD6, GOLGA7B, ABR, ARHGEF9, CLIP4, VAMP4, AAK1, TMOD2, QTMAN, ZNF25, HIVEP3, FXYD7,
PRDM8, IDS, DMRTC1B, KCNA2, UBL3, MAL, CALCOCO1, MECP2, KMT2E, RTP5, CYLD, ITM2B, MAST3, GNG2, SLC4A10, CYRIA, SYT11, CCSER2, RUBCN, AGAP2, MARF1, YPEL5, SIK3, SEZ6L, WBP2,
RPH3A, CELF6, CREBRF, CDS2, SYNJ1, NSG2, TMX4, GPRASP1, NTNG2, SERINC1, ELMO2, HPCAL4, MBP, NAPB, ARL4C, TERF2IP, CAMTA2, IQSEC1, CBX7, HOPX, ARHGEF3, UBQLN2, GPR155, SPOCK2, RTN1,
MEGF9
